response to water-immersion restraint stress (GO:1990785)
Mus musculus, miEAA, GO Annotations indirect mature

microRNAs (11):
- mmu-miR-30c-5p
- mmu-miR-466i-5p
- mmu-miR-30a-5p
- mmu-miR-466j
- mmu-miR-466h-5p
- mmu-miR-466l-5p
- mmu-miR-669m-5p
- mmu-miR-466k
- mmu-miR-466n-5p
- mmu-miR-466m-5p
- mmu-miR-466d-5p
